ASCC1
Homo sapiens, Harmonizome dataset Pathway Commons Protein-Protein Interactions

activating signal cointegrator 1 complex subunit 1. This gene encodes a subunit of the activating signal cointegrator 1 (ASC-1) complex. The ASC-1 complex is a transcriptional coactivator that plays an important role in gene transactivation by multiple transcription factors including activating protein 1 (AP-1), nuclear factor kappa-B (NF-kB) and serum response factor (SRF). The encoded protein contains an N-terminal KH-type RNA-binding motif which is required for AP-1 transactivation by the ASC-1 complex. Mutations in this gene are associated with Barrett esophagus and esophageal adenocarcinoma. Alternatively spliced transcripts encoding multiple isoforms have been observed for this gene. [provided by RefSeq, Dec 2011] (NCBI Entrez Gene Database, 51008)

Link: http://www.ncbi.nlm.nih.gov/gene/51008
Set type: interacting protein
Association: protein-protein associations from low-throughput or high-throughput protein-protein interaction data
Measurement: association by data aggregation

Genes (10):
SRF, RELA, NRF1, ASCC3, ASCC2, JUN, TRIP4, ELAVL1, UBC, NCOA6
